Gene list: hsa-miR-4650-3p
Species: Homo sapiens
Database: Harmonizome dataset TargetScan Predicted Nonconserved microRNA Targets
Link: http://www.targetscan.org/cgi-bin/targetscan/vert_70/targetscan.cgi?mirg=hsa-miR-4650-3p
Set type: microRNA
Association: target gene-microRNA associations predicted using nonconserved miRNA seed sequences
Measurement: association by computational motif search

Genes (282):
OAF, CCDC138, GZMK, ABHD3, CLEC14A, CDRT15P3, RLIG1, LINC03124, CNBP, CLEC4E, IL6R, ABCB4, DCAF4, LRRC8D, EPOR, GPM6A, GPC4, C1QTNF7, NAGS, TRPA1, GRTP1, RASGRP4, ZCCHC8, UPP1, SLC2A11,
CEP15, LGI2, CCL13, EFCAB5, OTUD6B, CAAP1, ATP5PB, PRSS23, DEFB125, SYT14, CDC14A, RNF180, MSANTD4, GAD1, GDPD1, TTC3, CADM2, KRT73, SPAG1, FLT3, CCDC85A, HHLA2, PLS1, MSANTD3-TMEFF1, IL10RB,
KCNIP4, SCGB3A2, TMEFF1, HRH4, RIT1, LY9, CSRP2, ATRX, CRYM, RAB11FIP1, TCF23, TEX35, CPXCR1, KANSL1L, TMEM33, CLDN1, CDIN1, CAP1, EVI2A, GID8, CALCOCO2, GPM6B, DGKB, LRBA, CCDC126,
IKZF2, IGSF5, MCM4, OLFM4, AHCTF1, MRPS18B, SLC5A1, DUOX2, ZCCHC9, MUC15, TRIM45, PCTP, SLC66A1LP, DNAJB1, NHEJ1, ZSCAN32, DNM1, CCL5, DSTN, CLVS1, IL23R, LPCAT2, GTSF1, NPR1, MCU,
SPOCK1, ZMPSTE24, SPAG9, CLHC1, FAN1, ZBED2, TSPAN12, ADAM18, TTC19, ONECUT1, ABCB8, MYD88, TCAIM, MMUT, COX15, TMEM217, AGO4, MC2R, IPO5, SMCO3, GAPT, CCDC112, DPH6, NIPAL3, CAPN2,
RNF217, MFAP3, SPRR2D, USP42, USP44, SNX6, CYP2S1, M1AP, CEP128, FJX1, KNG1, CEP135, SERPINB7, ODR4, SREBF2, CHP1, SLC9A6, TPM3, THSD7A, RPP25L, SPRR2B, MAP4K4, TMEM164, SLC6A14, NLRX1,
UBR2, DTD1, SP100, CDC6, RUFY3, PHTF2, KLHL31, GOLGA6B, CHCHD4, GOLGA6A, GOLGA6C, ADGRE2, RAB9B, KIT, GOLGA6D, SDE2, N4BP2, GRIA4, NYX, GALNT12, LEKR1, IL7R, PLA2G4E, MON2, DZIP1,
SPTLC3, CXCL9, UTY, HAUS2, ASCL1, VWA5A, PTHLH, COLEC12, SLC6A4, CRIPTO, GNB3, SLC39A8, FAM111B, MAPK4, ECRG4, GOLGA5, GCM1, KCNJ10, RMI2, CYP4F11, PNP, TMIE, SEC24A, EDNRA, WSCD2,
DSCR4, BHMT, LTBP1, CCDC13, REPIN1, LCA5, TAOK1, GOLGA7B, SRSF8, TLN1, TIGIT, HDAC2, HAUS5, ASB16, DCUN1D4, OLR1, SUCO, DCAF4L2, ST13, ARL5B, SLC30A2, MED10, NHLRC2, ATG4C, HDAC9,
ZBP1, PTH, CD86, MBNL1, NCEH1, HNRNPDL, KIAA1671, PATE3, PTPRB, N4BP3, DIP2A, TRIP10, SEC24D, CLP1, VCPIP1, CALHM4, CYP4F2, DTNBP1, CD36, NUP35, ANKRA2, PIK3C2G, TARS3, DDHD1, ZNF10,
FANCF, TDRD6, ADAM9, EIF2AK2, TIPRL, TGS1, THAP8, LRCH1, SPRYD7, ZBTB8B, TOP1, SPRYD4, GRID1, TADA1, RBM15B, BOD1L1, CCL16, SORCS1, PPP1R15B, SBSPON, SMURF2, H2AZ2, KLHL18, DERA, DYTN,
TCF21, IL17RC, ARL5A, UTP15, DGKG, UEVLD, SDR42E1
